Fermt1
Mus musculus, miEAA, miRTarBase mature

microRNAs (5):
mmu-miR-466h-5p, mmu-miR-466j, mmu-miR-466m-5p, mmu-miR-466n-5p, mmu-miR-669m-5p
